regulation of ER to Golgi vesicle-mediated transport (GO:0060628)
Homo sapiens, miEAA, GO Annotations indirect mature

microRNAs (68):
hsa-miR-6741-3p, hsa-miR-449a, hsa-miR-1304-3p, hsa-miR-1307-3p, hsa-miR-4438, hsa-miR-4284, hsa-miR-4485-5p, hsa-miR-582-3p, hsa-miR-383-5p, hsa-miR-4695-3p, hsa-miR-183-5p, hsa-miR-5692a, hsa-miR-130b-3p, hsa-miR-3065-3p, hsa-miR-548au-3p, hsa-miR-4638-5p, hsa-miR-3689d, hsa-miR-184, hsa-miR-26b-5p, hsa-miR-449b-5p, hsa-miR-34c-5p, hsa-miR-6499-3p, hsa-miR-27a-3p, hsa-miR-34a-5p, hsa-miR-27b-3p,
hsa-miR-33b-5p, hsa-miR-148a-3p, hsa-miR-610, hsa-miR-205-5p, hsa-miR-92a-3p, hsa-miR-21-3p, hsa-miR-3650, hsa-miR-582-5p, hsa-miR-203a-3p, hsa-miR-193b-3p, hsa-miR-208a-5p, hsa-miR-6850-3p, hsa-miR-539-3p, hsa-miR-148b-3p, hsa-miR-495-5p, hsa-miR-143-5p, hsa-miR-4639-5p, hsa-miR-152-3p, hsa-miR-423-3p, hsa-miR-505-3p, hsa-miR-186-5p, hsa-miR-7159-5p, hsa-miR-122b-3p, hsa-miR-2276-3p, hsa-miR-148a-5p,
hsa-miR-208b-5p, hsa-miR-5698, hsa-miR-2467-3p, hsa-miR-128-3p, hsa-miR-33a-5p, hsa-miR-6890-3p, hsa-miR-942-3p, hsa-miR-759, hsa-miR-335-5p, hsa-miR-5680, hsa-miR-4802-3p, hsa-miR-7151-3p, hsa-miR-3678-3p, hsa-miR-421, hsa-miR-423-5p, hsa-miR-149-5p, hsa-miR-485-3p, hsa-miR-500a-5p
